Therapeutic Target Database, successful target

Drugs by highest clinical status
Approved: NADH (binder)
Investigative: 6-Thiophen-3-yl-imidazo[2,1-b]thiazole (inhibitor); 6-Thiophen-2-yl-imidazo[2,1-b]thiazole (inhibitor); N-Formylmethionine (inhibitor)

Function: Core subunit of the mitochondrial membrane respiratory chain NADH dehydrogenase (Complex I) that is believed to belong to the minimal assembly required for catalysis. Complex I functions in thetransfer of electrons from NADH to the respiratory chain. The immediate electron acceptor for the enzyme is believed to be ubiquinone.
EC number: EC 7.1.1.2
Class: NADH/NADPH oxidoreductase
Synonyms: ND; NADH-ubiquinone oxidoreductase; NADH; MTND; MT-ND3; MT-ND
Gene: MT-ND3
Target: NADH dehydrogenase (MT-ND3)
